Set: pogz
Organism: Homo sapiens
Source: Harmonizome dataset GeneRIF Biological Term Annotations
Set type: biological term
Association: gene-biological term associations from literature-supported statements describing functions of genes
Measurement: association by literature curation
pogo transposable element with ZNF domain. The protein encoded by this gene appears to be a zinc finger protein containing a transposase domain at the C-terminus. This protein was found to interact with the transcription factor SP1 in a yeast two-hybrid system. Alternatively spliced transcript variants encoding distinct isoforms have been observed. [provided by RefSeq, Aug 2010] (NCBI Entrez Gene Database, 23126)

Genes (5):
- AURKB (aurora kinase B)
- CBX5 (chromobox 5)
- KMT2A (lysine methyltransferase 2A)
- POGZ (pogo transposable element derived with ZNF domain)
- PSIP1 (PC4 and SRSF1 interacting protein 1)
